phosphatidylinositol-4,5-bisphosphate phosphatase activity
Mus musculus, Gene Ontology annotations

Catalysis of the reaction: 1-phosphatidyl-1D-myo-inositol 4,5-bisphosphate + H2O = 1-phosphatidyl-1D-myo-inositol phosphate + phosphate.

Identifier: GO:0106019
Parent terms: is a phosphatidylinositol bisphosphate phosphatase activity
Child terms with annotated genes: phosphatidylinositol-4,5-bisphosphate 5-phosphatase activity (11); phosphatidylinositol-4,5-bisphosphate 4-phosphatase activity (2)
Aspect: molecular function
Evidence codes: IEA electronic annotation; ISO sequence orthology

Genes annotated directly (1):
- Inpp5e (inositol polyphosphate-5-phosphatase E): enables, ISO; IEA

Further genes annotated to more specific terms (12):
- Pip4p2 (phosphatidylinositol-4,5-bisphosphate 4-phosphatase 2)
- Inpp5k (inositol polyphosphate 5-phosphatase K)
- Synj2 (synaptojanin 2)
- Pip4p1 (phosphatidylinositol-4,5-bisphosphate 4-phosphatase 1)
- Fig4 (FIG4 phosphoinositide 5-phosphatase)
- Inpp5d (inositol polyphosphate-5-phosphatase D)
- Synj1 (synaptojanin 1)
- Plcd1 (phospholipase C, delta 1)
- Ocrl (OCRL, inositol polyphosphate-5-phosphatase)
- Ptprq (protein tyrosine phosphatase receptor type Q)
- Inpp5j (inositol polyphosphate 5-phosphatase J)
- Inpp5b (inositol polyphosphate-5-phosphatase B)
